# decreased cell population proliferation in proximal tubule

Organism: Xenopus laevis
Source: Xenbase phenotype annotations

A decreased occurrence of cell population proliferation in proximal tubule.

Genes whose perturbation gives this phenotype (2):
- dicer1.L (dicer 1, ribonuclease III L homeolog): morpholino injection PMID:24733901
- dicer1.S (dicer 1, ribonuclease III S homeolog): morpholino injection PMID:24733901

Identifier: XPO:0139325
